Organism: Saccharomyces cerevisiae S288C
Source: Alliance of Genome Resources disease annotations
Evidence codes: IEA electronic annotation; ISS sequence or structural similarity

Associated genes (80):
- ACT1 (actin): implicated, ISS based on ACTL6A (Hsa) PMID:28649782
- ADE16 (bifunctional phosphoribosylaminoimidazolecarboxamide formyltransferase/IMP cyclohydrolase ADE16): implicated via orthology, IEA based on ATIC (Hsa)
- ADE17 (bifunctional phosphoribosylaminoimidazolecarboxamide formyltransferase/IMP cyclohydrolase ADE17): implicated via orthology, IEA based on ATIC (Hsa)
- AFG2 (AAA family ATPase AFG2): implicated via orthology, IEA based on AFG2A (Hsa)
- ARP4 (Arp4p): implicated via orthology, IEA based on ACTL6B (Hsa)
- ARP7 (Arp7p): implicated via orthology, IEA based on ACTL6B (Hsa)
- CAK1 (cyclin-dependent protein kinase-activating kinase CAK1): implicated, ISS based on CDK7 (Hsa) PMID:28542158
- CAP1 (Cap1p): implicated via orthology, IEA based on Capza2 (Mmu)
- CDC36 (CCR4-NOT core subunit CDC36): implicated via orthology, IEA based on CNOT2 (Hsa)
- CDC42 (Rho family GTPase CDC42): implicated via orthology, IEA based on CDC42 (Hsa)
- CKA1 (casein kinase 2 catalytic subunit CKA1): implicated via orthology, IEA based on CSNK2A1 (Hsa)
- CKA2 (casein kinase 2 catalytic subunit CKA2): implicated via orthology, IEA based on CSNK2A1 (Hsa)
- CKB1 (casein kinase 2 regulatory subunit CKB1): implicated via orthology, IEA based on CSNK2B (Hsa)
- CKB2 (casein kinase 2 regulatory subunit CKB2): implicated via orthology, IEA based on CSNK2B (Hsa)
- CKI1 (bifunctional choline kinase/ethanolamine kinase CKI1): implicated via orthology, IEA based on CHKB (Hsa)
- CLA4 (serine/threonine protein kinase CLA4): implicated via orthology, IEA based on PAK1 (Hsa)
- COG6 (Golgi transport complex subunit COG6): implicated via orthology, IEA based on COG6 (Hsa)
- CTK1 (cyclin-dependent serine/threonine protein kinase CTK1): implicated via orthology, IEA based on CDK13 (Hsa)
- CUL3 (cullin CUL3): implicated via orthology, IEA based on Cul4b (Mmu)
- DCK1 (guanine nucleotide exchange factor DCK1): implicated via orthology, IEA based on DOCK3 (Hsa)
- DCS1 (5'-(N(7)-methyl 5'-triphosphoguanosine)-(mRNA) diphosphatase): implicated via orthology, IEA based on DCPS (Hsa)
- DCS2 (5'-(N(7)-methyl 5'-triphosphoguanosine)-(mRNA) diphosphatase): implicated via orthology, IEA based on DCPS (Hsa)
- DHH1 (DExD/H-box ATP-dependent RNA helicase DHH1): implicated via orthology, IEA based on DDX6 (Hsa)
- EKI1 (bifunctional choline kinase/ethanolamine kinase EKI1): implicated via orthology, IEA based on CHKB (Hsa)
- ELO3 (fatty acid elongase ELO3): implicated via orthology, IEA based on ELOVL4 (Hsa)
- ELP2 (Elongator subunit ELP2): implicated via orthology, IEA based on Elp2 (Mmu)
- END3 (End3p): implicated via orthology, IEA based on Dap160 (Dme)
- ESBP6 (Esbp6p): implicated via orthology, IEA based on SLC16A2 (Hsa)
- FAA1 (long-chain fatty acid-CoA ligase FAA1): implicated via orthology, IEA based on ACSL4 (Hsa)
- FAA3 (long-chain fatty acid-CoA ligase FAA3): implicated via orthology, IEA based on ACSL4 (Hsa)
- FAA4 (long-chain fatty acid-CoA ligase FAA4): implicated via orthology, IEA based on ACSL4 (Hsa)
- FAL1 (ATP-dependent RNA helicase FAL1): implicated via orthology, IEA based on EIF4A3 (Hsa)
- GDI1 (Gdi1p): implicated via orthology, IEA based on GDI1 (Hsa)
- GPI11 (mannose-ethanolamine phosphotransferase GPI11): implicated via orthology, IEA based on PIGF (Hsa)
- HHO1 (histone H1): implicated via orthology, IEA based on H1-4 (Hsa)
- HOS4 (Hos4p): implicated via orthology, IEA based on Ank2 (Dme)
- HUL4 (putative E3 ubiquitin-protein ligase HUL4): implicated via orthology, IEA based on UBE3A (Hsa)
- ILS1 (isoleucine--tRNA ligase ILS1): implicated via orthology, IEA based on IARS1 (Hsa)
- INM1 (inositol monophosphate 1-phosphatase INM1): implicated via orthology, IEA based on IMPA1 (Hsa)
- INM2 (inositol monophosphate 1-phosphatase INM2): implicated via orthology, IEA based on IMPA1 (Hsa)
- IRS4 (Irs4p): implicated via orthology, IEA based on Dap160 (Dme)
- JHD2 (histone demethylase): implicated via orthology, IEA based on Kdm5 (Dme)
- NAB2 (mRNA-binding protein NAB2): implicated via orthology, IEA based on Nab2 (Dme)
- NAT1 (peptide alpha-N-acetyltransferase complex A subunit NAT1): implicated, ISS based on NAA15 (Hsa) PMID:29656860
- NOT3 (CCR4-NOT core subunit NOT3): implicated via orthology, IEA based on CNOT3 (Hsa)
- NOT5 (CCR4-NOT core subunit NOT5): implicated via orthology, IEA based on CNOT3 (Hsa)
- NTO1 (Nto1p): implicated via orthology, IEA based on BRPF1 (Hsa)
- OTU2 (deubiquitinase OTU2): implicated via orthology, IEA based on OTUD6B (Hsa)
- PGI1 (glucose-6-phosphate isomerase): implicated via orthology, IEA based on GPI (Hsa)
- PUS7 (pseudouridine synthase PUS7): implicated, ISS based on PUS7 (Hsa) PMID:30778726
- RIC1 (Ric1p): implicated via orthology, IEA based on RIC1 (Hsa)
- RLM1 (Rlm1p): implicated via orthology, IEA based on mef-2 (Cel)
- RPT5 (proteasome regulatory particle base subunit RPT5): implicated via orthology, IEA based on PSMC3 (Hsa)
- RQC2 (Rqc2p): implicated via orthology, IEA based on NEMF (Hsa)
- SAC3 (Sac3p): implicated via orthology, IEA based on MCM3AP (Hsa)
- SAS2 (histone acetyltransferase): implicated via orthology, IEA based on KAT8 (Hsa)
- SAS3 (histone acetyltransferase): implicated via orthology, IEA based on KAT6B (Hsa)
- SEC12 (Sar family guanine nucleotide exchange factor SEC12): implicated, ISS based on ELP2 (Hsa) PMID:28542158
- SES1 (serine--tRNA ligase SES1): implicated via orthology, IEA based on SARS1 (Hsa)
- SET1 (histone methyltransferase SET1): implicated via orthology, IEA based on SETD1B (Hsa)
- SET2 (histone methyltransferase SET2): implicated via orthology, IEA based on SETD2 (Hsa)
- SKM1 (putative serine/threonine protein kinase SKM1): implicated via orthology, IEA based on PAK1 (Hsa)
- SMC3 (cohesin subunit SMC3): implicated via orthology, IEA based on SMC3 (Hsa)
- SMP1 (Smp1p): implicated via orthology, IEA based on mef-2 (Cel)
- SSN3 (cyclin-dependent serine/threonine protein kinase SSN3): implicated via orthology, IEA based on CDK8 (Hsa)
- STE20 (mitogen-activated protein kinase kinase kinase kinase STE20): implicated via orthology, IEA based on PAK1 (Hsa)
- TAF6 (TATA-binding protein-associated factor TAF6): implicated via orthology, IEA based on TAF6 (Hsa)
- TCP1 (chaperonin-containing T-complex alpha subunit TCP1): implicated via orthology, IEA based on TCP1 (Hsa)
- TOK1 (Tok1p): implicated via orthology, IEA based on KCNK4 (Hsa)
- TOM1 (E3 ubiquitin-protein ligase TOM1): implicated via orthology, IEA based on HUWE1 (Hsa)
- TOR1 (phosphatidylinositol kinase-related protein kinase TOR1): implicated via orthology, IEA based on MTOR (Hsa)
- TOR2 (phosphatidylinositol kinase-related protein kinase TOR2): implicated via orthology, IEA based on MTOR (Hsa)
- TRM10 (tRNA (guanine(9)-N(1))-methyltransferase): implicated, ISS based on TRMT10A (Hsa) PMID:37949221
- TRS120 (TRAPPII-specific subunit TRS120): implicated via orthology, IEA based on Trappc9 (Mmu)
- VMA3 (H(+)-transporting V0 sector ATPase subunit c): implicated, ISS based on ATP6V0C (Hsa) PMID:36074901
- VPS73 (putative sugar transporter): implicated via orthology, IEA based on SLC2A1 (Hsa)
- VVS1 (Vvs1p): implicated via orthology, IEA based on SLC2A1 (Hsa)
- YGK3 (serine/threonine protein kinase YGK3): implicated via orthology, IEA based on CDKL5 (Hsa)
- YHP1 (Yhp1p): implicated via orthology, IEA based on ARX (Hsa)
- YPK3 (putative protein kinase YPK3): implicated via orthology, IEA based on RPS6KA3 (Hsa)

Further genes annotated to more specific terms (274):
SMK1, GWT1, EMP46, NHX1, PCH2, SCC2, NAT3, APT2, PSA1, ERF2, RPT6, DOT1, SIL1, CMR2, CCH1, SEC20, PAC2, PPH3, HUL5, TDA4, NCL1, NMA1, YVC1, PEX9, HHT1,
BST1, TRM9, PDE2, INP52, SWI3, MOH1, SSL2, BUD2, PMT6, PRS4, ADO1, VMR1, LAT1, RTS1, CDC4, PMC1, PIS1, FMS1, RPT2, MCD1, LAS1, BDF2, SLH1, VPS13, PYC2,
GIS1, CUP9, HOS1, MET13, NAB3, RPL10, TIM13, CYS4, MNS1, TIM8, BUD23, POX1, SNF2, ATG8, PEP7, PKP1, UBP8, DED1, BOR1, ARP1, SOD1, MUD2, NUS1, SSN2, YPT31,
RER2, RSC8, GYP8, RPS23B, NEO1, ERG7, YBT1, KGD1, MNN4, PDB1, SNF5, NOP2, PMT2, CBC2, SMB1, ARC19, SNF12, SPO20, MNN14, NOP4, APM4, YKT6, PRO3, TAD3, MCH2,
UPA2, TAF2, APT1, RAD26, INP53, SPT16, RAD3, KEL1, KEL2, SFA1, MLP1, DEG1, RPN6, CHC1, INP51, SET4, ROM2, PRP19, UPF3, MSW1, POL1, RAD6, TRM7, RSC6, TAF1,
COQ4, ADE8, SRT1, PMT4, MIS1, CRN1, HHT2, SND2, RRD1, TSC13, NPL3, CIN1, NSE3, CCC2, PUF3, OST6, MSM1, UBR2, TAF13, BRF1, TFC4, TUF1, SIN3, NMA2, PEX5,
MAD1, MCH4, PAN2, ENV9, SKY1, ELO2, SMC1, GZF3, GAT1, ELO1, KIP1, GPI2, CTR1, YPT32, TEF2, NRD1, ADE3, PMT3, EDC3, RPS23A, STE13, PYC1, TAO3, LAS21, JHD1,
PRS3, BDF1, MLP2, CIN8, BIM1, PRS2, ALT1, EMP47, PDA1, ROM1, TUB1, PXA2, HSP60, MAD3, CDC39, STH1, TRS23, SIN4, GEF1, TPD3, EFB1, PTC5, PRS1, MSS4, RAD10,
GCD11, TUB2, THO2, RPP0, GPI13, TIF3, MGM1, TRM732, PXA1, DOP1, MCH5, SEC17, CHD1, RRT13, TUB3, ARD1, UIP5, RCM1, NTE1, PKP2, GPI12, HRR25, ADE57, TAP42, SIF2,
PER1, LSM1, VAS1, TRM1, YIM1, PDS5, MET12, SWR1, IRR1, DBP1, TEF1, RNA15, ALE2, DRS2, UPA1, RCN1, UFD4, CDC24, RRD2, GPI18, PBP1, FUS3, LIP5, PRO2, TRS33,
SFH1, AMS1, ERG26, SMC5, ALT2, NAM7, SNU114, KAP104, VPS75, RPH1, GPI16, RCK2, SET3, AFG3, OST3, SEC4, STE4, SNC1, PDX1, DFG10, APS1, UBR1, KSS1, YTA12

Disease: intellectual disability
A specific developmental disorder that involves significant limitations both in mental functioning and in adaptive behavior such as communicating, taking care of him or herself, and social skills.
Identifier: DOID:1059
Synonyms: idiocy; intellectual deficiency; INTELLECTUAL DEVELOPMENTAL DISORDER; Intellectual Development Disorder; intellectual development disorders; Intellectual Disabilities
Parent terms: is a specific developmental disorder; is a Neurobehavioral Manifestations; is a Neurodevelopmental Disorders
Child terms with annotated genes: muscular dystrophy-dystroglycanopathy type B1 (3); Birk-Barel syndrome (1); deafness-dystonia-optic neuronopathy syndrome (2); Kahrizi syndrome (1); syndromic intellectual disability (47); non-syndromic intellectual disability (16); spastic ataxia (7); cerebellar ataxia, impaired intellectual development, and dysequilibrium syndrome (2); Baraitser-Winter syndrome (1); Warburg micro syndrome (1); Ohdo syndrome (1); autosomal dominant intellectual developmental disorder (59); autosomal recessive intellectual developmental disorder (51); hypoparathyroidism-retardation-dysmorphism syndrome (1); microcephaly with or without chorioretinopathy, lymphedema, or mental retardation (2); chromosome 15q24 deletion syndrome (1); chromosome 3q29 microdeletion syndrome (1); Brunner syndrome (1); congenital disorder of deglycosylation 2 (1); proximal renal tubular acidosis-ocular anomaly syndrome (1); autosomal recessive cutis laxa type III (2); brachycephaly, trichomegaly, and developmental delay (2); Yoon-Bellen neurodevelopmental syndrome (1); Parkinson's disease 25 (2); chromosome 16p11.2 deletion syndrome, 593-kb (11); intellectual disability and myopathy syndrome (2); Guillouet-Gordon syndrome (1); autosomal recessive spinocerebellar ataxia 12 (1); multiple congenital anomalies-hypotonia-seizures syndrome 3 (1); Marinesco-Sjogren syndrome (1); mandibulofacial dysostosis, Guion-Almeida type (1); alopecia-mental retardation syndrome (1); mosaic variegated aneuploidy syndrome (4); cerebellofaciodental syndrome (1); cerebrooculofacioskeletal syndrome 2 (1); cerebrooculofacioskeletal syndrome 4 (1); AMED syndrome (1); Lodder-Merla syndrome type 1 with impaired intellectual development and cardiac arrhythmia (1); frontonasal dysplasia 3 (1); Vissers-Bodmer syndrome (1); Nicolaides-Baraitser syndrome (2); blepharophimosis-impaired intellectual development syndrome (1); branched-chain keto acid dehydrogenase kinase deficiency (2); hypermethioninemia due to adenosine kinase deficiency (1); Dyggve-Melchior-Clausen disease (1); cerebrocostomandibular syndrome (1); Oliver-McFarlane syndrome (1); optic atrophy 10 (1); parastremmatic dwarfism (1); Behr syndrome (1); Cohen syndrome (1); photosensitive trichothiodystrophy 1 (1); corpus callosum agenesis-abnormal genitalia syndrome (1); CHIME syndrome (1); De Sanctis-Cacchione syndrome (1); lissencephaly 3 (2); multiple benign circumferential skin creases on limbs (2); alopecia, neurologic defects, and endocrinopathy syndrome (1); congenital heart defects, dysmorphic facial features, and intellectual developmental disorder (1); spondyloepiphyseal dysplasia, sensorineural hearing loss, intellectual developmental disorder, and Leber congenital amaurosis (2)
